# 1,3-Di-o-tolylguanidine

Organism: Homo sapiens
Source: DSigDB
Evidence: Therapeutic Target Database

Inhibitor (4):
GRIN1, GRIN2A, GRIN2B, SIGMAR1
